Transcription factor: SP2 (Sp2 transcription factor)
Species: Homo sapiens
Database: ChEA3 tissue library, hematopoietic
Content: genes co-expressed with the factor in samples of this tissue

Co-expressed genes (300):
RP11-153F5.3, OR1J2, NDUFB5P2, MAMLD1, AHCYP8, FBXO39, GIMD1, RP11-143N13.4, RP11-296O14.2, FAM218A, GDF9, RP11-476B13.2, RP11-108N13.1, RPL5P11, AC092159.1, GANC, VAMP2, RPL12P36, F8A1, SEC24D, RP11-5N11.1, XXBAC-BPG32J3.20, CENPUP2, CRHR1, DUX4L34,
HMGB1P38, SRRM5, RPS3AP29, LRRIQ3, GLI4, RP11-568G11.4, DMTN, RIBC1, RPEL1, UTP15, TESK1, OSTCP6, DHX9, RPS29P24, AC022153.1, RP11-9M16.3, RPL36P19, DBIP1, RP1-232L24.1, PP2D1, BHLHE40, BCO1, RP11-603K19.1, IPMK, RP1-96H9.5,
SLIT1, HMGB3P9, UPF3AP3, UBAP1, BRD4, JAZF1, SPICE1, NATD1, NR2F6, MTCO1P27, MIX23P2, RP11-63A23.2, SHLD1, AC004461.4, RP11-2C24.9, WNK1, HNRNPA3P12, NUP188, HSBP1P1, SLC22A12, RP11-68L18.2, SPANXC, AC005102.1, BCL2L1, CTD-2206G10.2,
RP11-600G3.1, RAB3IL1, AL034550.1, ARSDP1, TRBJ2-6, RP11-65B7.2, SPART, NFU1P1, SLC30A1, RNF19B, MKNK2, RP11-284B18.3, RP5-1100H13.3, ATXN2L, TNS1, AP001258.5, RP3-425C14.6, HNRNPA1P34, RP1-313L4.4, SRCAP, IGHJ6, CFAP210, MED25, RP11-761B3.1, FAM117A,
UBALD1, WDTC1, PPDPF, SLC6A9, POLR2A, VPS13D, PHOSPHO1, ARHGAP23, RPL12P37, TMEM121, NUDT4B, NUDT4P2, RP11-341G5.2, RP11-274B21.5, OR1J4, ARRDC2, NOP56P3, TMEM63B, RBM38, TRAPPC9, SRGAP2D, RP11-309L24.4, CSNK1D, MBD6, OR1N2,
ACHE, KLHDC8A, PCNX3, TRBJ2-7, TBC1D13, RAD23A, LINC00266-2P, MORC1, CHST2, AHCYL1, ZNF384, NUDT11, FASTKD2, DNAJB2, PNPLA2, FOXO4, R3HDM4, ZNF362, HNRNPUL2-BSCL2, YPEL4, ASCL2, TAF15, RP1-13D10.2, SLC25A39, ANGEL1,
KDM6B, EPB42, DTX2P1, RUNX2, CLSTN3, MYBL2, CDK5R1, TBC1D22B, AC073135.7, SEPTIN14P13, SEPTIN14P3, SEPT14P9, CNOT3, RANBP10, MAP2K3, TRBVA, RPS27P16, SPIN3, RP11-384A12.1, POM121, MSH3, PEX12, HBA1, EIF1, BSG,
MARK2, RP11-332E4.1, GSK3A, MRPS18A, SRRM2, SLC4A1, RP11-123K3.4, HMGN2P39, GYPC, HRNR, ANGPTL7, SLC7A5, LY6G6C, RP11-277E18.2, MTCO1P2, RP11-443I9.1, CMIP, KMT2D, AL138706.1, KRASP1, RP11-767N6.2, SLC2A1, OMP, RELA, EP400,
PPP2R5B, CH17-431G21.1, MRPL45, EXOC7, PAICSP3, SF3A1, SULT1A4, PRDX3P1, RP13-672B3.2, MRGPRE, HCFC1, FURIN, NCDN, SLC25A28, HSD17B3, XPO7, GMEB2, DHX15, PAQR9, SLC6A8, RP11-713C19.2, CYCSP30, OSBP2, SERPINH1P1, EIF2AK1,
SMARCAD1, RP1-4G17.5, ADPRS, RSL24D1P4, FHDC1, NANOGP7, RP11-274B21.2, ZNF865, DMAP1, PPP2CB, VAC14, HEMGN, RP11-321N4.5, RP11-512F24.1, PCBP1, TMEM94, SUMO2P15, TRBV20OR9-2, MARK2P8, SRBD1, NUP62, YLPM1, RAP2A, HBM, ZNF777,
PIGQ, HNRNPUL1, PSMA1, LLPHP1, EP300, SMURF1, SLC22A23, AC135999.2, CREBBP, CDC34, RNF38, PPP1R9B, TUBB2A, KLF3, CDH2, DCAF15, RBM7, TRIM10, AC012358.4, RP11-514P8.6, IKBKGP1, ARF1, KRTAP12-4, LAIR2, ATP6V0C,
TRBV28, RTCA, KLHL42, MPP1, AC000078.5, GDF15, FAM43A, UBXN6, RAB7A, NANOGP9, KRTAP2-1, URAHP, HNRNPA3P11, SPATA19, RP11-598D12.2, POLR2J, CST9LP1, HTR6, FBXO30, HPS1, RP6-166C19.22, OSBPL9P5, SDCBP2P1, AQP1, OR51M1
